SDC4 (Homo sapiens): relations recorded in MSigDB transcription factor motif sets

SDC4 has its expression controlled by REL; RELA; TCF3.